Organism: Homo sapiens
Source: Harmonizome dataset GO Biological Process Annotations 2023
Set type: biological process
Association: gene-biological process associations from curated gene annotations
Measurement: association by literature curation

Genes (51):
STAT2, PID1, GSK3B, FZD5, CYRIB, PRMT6, PLSCR3, HAX1, OMA1, PARL, EP300, PDE2A, TREM2, FIS1, MUL1, RAP1GDS1, FLCN, VPS35, SREBF2, MTCH2, TMEM102, PRKN, USP36, INF2, PINK1,
GSK3A, VDAC1, MFF, CSNK2A2, FBXW7, GOLPH3, MYO19, PPARGC1A, MAPT, SQSTM1, IAPP, DNM1L, RHOT1, SFI1, SLC30A9, HTRA2, HDAC6, SIRT7, ATP13A2, MGARP, FKBP8, MARCHF5, STOX1, LRRK2, SREBF1,
MIEF2

Set: regulation of mitochondrion organization
Any process that modulates the frequency, rate or extent of a process involved in the formation, arrangement of constituent parts, or disassembly of a mitochondrion. (Gene Ontology, GO_0010821)
Link: http://amigo.geneontology.org/amigo/term/GO_0010821
